# CHD8 (chromodomain helicase DNA binding protein 8)

Organism: Homo sapiens
Source: RegNetwork

Targets (7):
- TYMS (thymidylate synthetase)
- TOP3B (DNA topoisomerase III beta)
- MYC (MYC proto-oncogene, bHLH transcription factor)
- CCNE2 (cyclin E2)
- BRCA1 (BRCA1 DNA repair associated)
- CTNNB1 (catenin beta 1)
- HOXA2 (homeobox A2)
